Organism: Xenopus laevis
Source: Xenbase phenotype annotations

Genes whose perturbation gives this phenotype (8):
- otud3.L (OTU deubiquitinase 3 L homeolog): morpholino injection PMID:36503125
- kmt5b.L (lysine methyltransferase 5B L homeolog): morpholino injection PMID:37116939
- kmt5c.L (lysine (K)-specific methyltransferase 5C L homeolog): morpholino injection PMID:37116939
- kmt5c.S (lysine (K)-specific methyltransferase 5C S homeolog): morpholino injection PMID:37116939
- prdm12.L (PR domain containing 12 L homeolog): mRNA injection PMID:26443638; morpholino injection PMID:26443638
- kmt5b.S (lysine methyltransferase 5B S homeolog): morpholino injection PMID:37116939
- prdm12.S (PR domain containing 12 S homeolog): mRNA injection PMID:26443638; morpholino injection PMID:26443638
- fus.S (FUS RNA binding protein S homeolog): morpholino injection PMID:22713872

Phenotype: absent swimming behavior
Absence of swimming behavior.
Identifier: XPO:0131471
